# ICD10:N251

Organism: Homo sapiens
Source: DISEASES (Jensen lab), knowledge channel; confidence from 1 to 5

Genes annotated directly (2):
- AQP2 (aquaporin 2): confidence 5, MedlinePlus
- AVPR2 (arginine vasopressin receptor 2): confidence 5, MedlinePlus
